Organism: Rattus norvegicus
Source: Gene Ontology annotations
Aspect: biological process
Evidence codes: IBA biological aspect of ancestor; IDA direct assay; IEA electronic annotation; IEP expression pattern; ISO sequence orthology; ISS sequence or structural similarity

Genes annotated directly (48):
- Orm1 (orosomucoid 1): involved in, IEP PMID:15157739
- Hdac2 (histone deacetylase 2): involved in, IEP PMID:19486889
- Ankk1 (ankyrin repeat and kinase domain containing 1): involved in, IEP PMID:19853839
- Tbxt (T-box transcription factor T): involved in, IEP PMID:20507357
- Ntrk3 (neurotrophic receptor tyrosine kinase 3): involved in, IEP PMID:10027563
- Atp1a3 (ATPase Na+/K+ transporting subunit alpha 3): involved in, IEP PMID:8944660
- Brinp3: involved in, ISS; IBA; IEA; ISO
- Rarg: acts upstream of or within, ISO | involved in, IEP PMID:11072095
- Klf4 (KLF transcription factor 4): involved in, IEP PMID:19486889
- Col1a1 (collagen type I alpha 1 chain): involved in, IEP PMID:1921334; IEP PMID:21181362
- Aqp1 (aquaporin 1): involved in, ISS; ISO
- Add1 (adducin 1): involved in, IDA PMID:20493242
- Mrtfa (myocardin related transcription factor A): involved in, IEP PMID:23541806
- Tat (tyrosine aminotransferase): involved in, IEP PMID:1350056
- Krt13 (keratin 13): involved in, IEP PMID:7509732
- Drd2 (dopamine receptor D2): involved in, IEP PMID:19853839
- Pck1 (phosphoenolpyruvate carboxykinase 1): involved in, IEP PMID:21519922
- Serpinf1 (serpin family F member 1): involved in, IEP PMID:15051476
- Brinp1: involved in, IBA; ISO
- Rbfox2 (RNA binding fox-1 homolog 2): involved in, IEP PMID:24151077
- Tnf (tumor necrosis factor): involved in, IEP PMID:15602748
- Ep300 (EP300 lysine acetyltransferase): involved in, IEP PMID:20711222
- Muc1 (mucin 1, cell surface associated): involved in, IEP PMID:8967520
- Col1a2 (collagen type I alpha 2 chain): involved in, IEP PMID:15234273
- Irf1 (interferon regulatory factor 1): involved in, IEP PMID:15721283
- Ccl2 (C-C motif chemokine ligand 2): involved in, IEP PMID:11274229
- Myb (MYB proto-oncogene, transcription factor): involved in, IEP PMID:8670250
- Afp (alpha-fetoprotein): involved in, IEP PMID:7539613
- Gjb3 (gap junction protein, beta 3): involved in, IEP PMID:8806447
- Myog (myogenin): involved in, IEP PMID:1323566
- Phb2 (prohibitin 2): involved in, IEP PMID:25031298
- Myc (MYC proto-oncogene, bHLH transcription factor): involved in, IEP PMID:12873812
- Pparg (peroxisome proliferator-activated receptor gamma): involved in, IEP PMID:10797535
- Tnc (tenascin C): involved in, IEP PMID:10502285
- Mef2c (myocyte enhancer factor 2C): involved in, IDA PMID:17568621
- Col2a1 (collagen type II alpha 1 chain): involved in, IEP PMID:23810783
- Muc5ac (mucin 5AC, oligomeric mucus/gel-forming): involved in, IEP PMID:8967520
- Snrnp70 (small nuclear ribonucleoprotein U1 subunit 70): involved in, IEP PMID:10022522
- Lep (leptin): involved in, IEP PMID:19212007
- Eln (elastin): involved in, IEP PMID:8238530
- Slc6a4 (solute carrier family 6 member 4): involved in, IEP PMID:17895527
- Sox9 (SRY-box transcription factor 9): acts upstream of or within, ISO | involved in, IEA; ISO
- Ireb2 (iron responsive element binding protein 2): involved in, IEP PMID:22154532
- Brinp2: involved in, IBA; IEA; ISO
- Fgfr2 (fibroblast growth factor receptor 2): involved in, IEP PMID:15389522
- Rorb (RAR-related orphan receptor B): involved in, IDA PMID:12958591
- Tlr4 (toll-like receptor 4): involved in, IEP PMID:20438866
- Hand2 (heart and neural crest derivatives expressed 2): involved in, IEP PMID:16619265

Genes annotated directly: acts upstream of or within, ISO (8):
Hoxa1, Hoxa2, Phc1, Rhoxf13, Tead1, Tead2, Yap1, Yes1

Genes annotated directly: involved in, ISO (16):
Abl2, Atm, Cyp26a1, Epha3, Gsk3b, Meiosin, Ndufa13, Osr1, Pax2, Ptk2b, Ret, Rxrb, Snw1, Tbx1, Tesc, Twf2

Genes annotated directly: involved in, IEA; ISO (12):
Abca1, Aldh1a2, Creb1, Cyp26b1, Htra2, Ltk, Lyn, Ptk6, Ptk7, Rara, Stra8, Wnt7b

GO term: cellular response to retinoic acid
Any process that results in a change in state or activity of a cell (in terms of movement, secretion, enzyme production, gene expression, etc.) as a result of a retinoic acid stimulus.
Identifier: GO:0071300
Synonyms: cellular response to vitamin A acid
Parent terms: is a response to retinoic acid; is a cellular response to lipid; is a cellular response to oxygen-containing compound
